Relations of Homo sapiens GPR158 in curated interaction databases, through Pathway Commons

GPR158 interacts with HNRNPL (BioGRID) [PMID 28611215]; MYC (IntAct) [PMID 21150319]; NRAS (BioGRID) [PMID 30639242]; PITX2 (IntAct) [PMID 20195357]; VIRMA (BioGRID) [PMID 29507755].